Disease: orofaciodigital syndrome XIX
Species: Xenopus tropicalis
Database: Alliance of Genome Resources disease annotations
Description: An orofaciodigital syndrome that is characterized by tongue nodules; dental anomalies including congenital absence or abnormal shape of incisors; narrow, high-arched or cleft palate; retrognathia; and digital anomalies that has material basis in homozygous mutation in the SCNM1 gene on chromosome 1q21.
Identifier: DOID:0060960
Synonyms: OFD19; OFDS XIX; ORAL-FACIAL-DIGITAL SYNDROME, TYPE XIX; OROFACIODIGITAL SYNDROME 19
Parent terms: is a autosomal recessive disease; is a orofaciodigital syndrome
Evidence codes: IEA electronic annotation

Associated genes (1):
- scnm1 (sodium channel modifier 1): implicated via orthology, IEA based on SCNM1 (Hsa)
